Organism: Homo sapiens
Source: Enrichr library Rummagene transcription factors
Set type: gene sets mined from supplementary tables of open-access papers
Resource: https://rummagene.com/

Genes (50):
DDX6, DERA, ATM, GALK1, FAM120B, GTF3C4, DDX42, DDX39A, DYNC1H1, GNL1, INPP5D, HNRNPL, WDFY4, KIF21B, RASA2, GPATCH8, CHERP, SCAMP4, ATG3, ARHGAP9, IFIT2, MCF2L, HSDL2, TRAPPC11, SLC25A13,
TLN1, PANK4, ALS2, NAPRT, SIGLEC5, VPS28, EIF3K, SEPTIN5, HSPA1B, NELL1, TUBB2B, SIGLEC14, POLR2B, PRDM10, G6PD, PNO1, RRBP1, ITGAL, IPO8, NUP85, NEK6, PDCD2, COPE, TBCD, PEX19

Gene set: PMC7614775-EMS178742-supplement-Proteomics Table 2.pdf-29-PRDM10 PRDM10
Study: PMC7614775
